Organism: Saccharomyces cerevisiae S288C
Source: Saccharomyces Genome Database phenotype annotations

Genes whose perturbation gives this phenotype (1):
- OCA1 (putative tyrosine protein phosphatase OCA1): null, classical genetics, minor, but insignificant increase in sensitivity to HMF PMID:38049732

Phenotype: resistance to chemicals: normal (5-hydroxymethylfurfural)
Parent terms: is a resistance to chemicals: normal
